CNOT6L (Homo sapiens): relations recorded in MSigDB transcription factor motif sets

CNOT6L has its expression controlled by EGR1; EGR4; ELF1; ELK1; JUN; MEIS1; SPI1; TCF3.